oxidoreductase activity, acting on the CH-OH group of donors, oxygen as acceptor
Candidozyma auris, Gene Ontology annotations

Catalysis of an oxidation-reduction (redox) reaction in which a CH-OH group acts as a hydrogen or electron donor and reduces an oxygen molecule.

Identifier: GO:0016899
Parent terms: is a oxidoreductase activity, acting on CH-OH group of donors
Child terms with annotated genes: D-arabinono-1,4-lactone oxidase activity (1); long-chain-alcohol oxidase activity (1)
Aspect: molecular function
Evidence codes: IEA electronic annotation

Genes annotated directly (2):
- B9J08_004501: enables, IEA
- CJI97_004951: enables, IEA

Further genes annotated to more specific terms (1):
- B9J08_000581
